Bowen's disease
Homo sapiens, Enrichr library Rare Diseases GeneRIF Gene Lists

Set type: genes associated with a disease
Resource: https://www.ncbi.nlm.nih.gov/gene/about-generif

Genes (74):
AQP3, ATF2, ATF3, CCND1, CCNE1, CDH13, CDKN1A, CDKN1B, CDKN2A, CFH, CFHR1, CFTR, DNASE1L2, DSG3, EGLN1, EP300, EPAS1, FOXP3, HIF1A, HIPK2, HLA-C, HMOX1, IL10, KAT2B, KLF4,
KPNA2, KRT17, KRT7, LUM, MAGEA4, MAPK1, MAPK3, MCM2, MCM5, MKI67, MME, MMP10, MMP2, MMP21, MMP9, MSH2, MYC, NOTCH1, NOTCH2, OVOL1, OVOL2, PLD2, PPARG, PRKCD, PTGS2,
PTK2, PTTG1, RB1, REL, RMDN3, S100A4, S100A6, SIRT1, SOX9, SRC, STAT3, TERT, TIMP1, TIMP2, TNFSF12, TOP2A, TP53, TP53BP1, TP63, TRPV4, VEGFA, WNT2, XRCC1, ZFHX3
